positive regulation of cardiolipin metabolic process
Gallus gallus, Gene Ontology annotations

Any process that activates or increases the frequency, rate or extent of cardiolipin metabolic process.

Identifier: GO:1900210
Synonyms: activation of cardiolipin metabolism; positive regulation of cardiolipin metabolism; up regulation of cardiolipin metabolic process; up regulation of cardiolipin metabolism; up-regulation of cardiolipin metabolic process; up-regulation of cardiolipin metabolism
Parent terms: is a regulation of cardiolipin metabolic process; is a positive regulation of phospholipid metabolic process
Regulates: positively regulates cardiolipin metabolic process
Aspect: biological process
Evidence codes: IEA electronic annotation

Genes annotated directly (1):
- SPATA18 (spermatogenesis associated 18): involved in, IEA
